Organism: Caenorhabditis elegans
Source: WormBase phenotype annotations

Genes whose perturbation gives this phenotype (5):
- daf-1 (Cell surface receptor daf-1): (allele) WB:WBVar00088549; (allele) WB:WBVar00242504
- daf-7 (Dauer larva development regulatory growth factor daf-7): (allele) WB:WBVar00143951
- qui-1 (Protein qui-1): (allele) WBPaper00049337
- flp-18 (SVPGVLRF-amide 3): (allele) WB:WBVar00251114
- ZK1248.11 (E3 SUMO-protein ligase NSE2): (RNAi) WBPaper00024497

Further genes annotated to more specific terms (17):
- wrt-6 (Warthog protein 6 N-product)
- djr-1.1 (Glutathione-independent glyoxalase DJR-1.1)
- daf-8 (Smad protein daf-8)
- npr-1 (Neuropeptide receptor npr-1)
- fig-1 (C6 domain-containing protein;ShKT domain-containing protein)
- gbb-1 (G-protein coupled receptors family 3 profile domain-containing protein;Gamma-aminobutyric acid type B receptor subunit 1)
- nhr-76 (Nuclear hormone receptor family member nhr-76)
- daf-14 (Smad-related protein daf-14)
- nhr-60 (Nuclear hormone receptor family member nhr-60)
- daf-5 (Ski protein homolog)
- exp-1 (Gamma-aminobutyric acid receptor exp-1)
- gbb-2 (Gamma-aminobutyric acid type B receptor subunit 2)
- unc-25 (Glutamate decarboxylase;Glutamate decarboxylase 1)
- hlh-28 (BHLH domain-containing protein)
- pdk-1 (3-phosphoinositide-dependent protein kinase 1)
- nhr-157 (Nuclear Hormone Receptor family)
- hlh-29 (BHLH domain-containing protein)

Phenotype: social behavior variant
Animals exhibit variations in actions and responses that occurs predominantly, or only, in individuals that are part of a group, from that observed for animals in a control group.
Identifier: WBPhenotype:0001291
Parent terms: is a organism behavior variant
Child terms with annotated genes: social feeding increased (10); solitary feeding increased (6); bordering (9)
